damageactivated
Homo sapiens, Harmonizome dataset GeneRIF Biological Term Annotations

Set type: biological term
Association: gene-biological term associations from literature-supported statements describing functions of genes
Measurement: association by literature curation

Genes (9):
TTK, CEP164, ATM, MAPT, STRAP, MDM2, TP53, CHEK2, CHEK1
